GO term: kinesin II complex
Species: Xenopus tropicalis
Database: Gene Ontology annotations
Description: A complex consisting of two distinct motor subunits that form a heterodimer complexed with a third non-motor accessory subunit, the kinesin associated protein or KAP; the KIF3 heterodimer interacts via its C-terminal portion with KAP, which is thought to regulate the binding of the motor to cargo membranes.
Identifier: GO:0016939
Parent terms: is a kinesin complex
Aspect: cellular component
Evidence codes: IBA biological aspect of ancestor; IEA electronic annotation

Genes annotated directly (2):
- kifap3 (kinesin-associated protein 3): part of, IBA
- kif3a (kinesin family member 3A): part of, IEA
